Organism: Homo sapiens
Source: Gene Ontology annotations
Aspect: molecular function
Evidence codes: IBA biological aspect of ancestor; IDA direct assay; IEA electronic annotation; IPI physical interaction

Genes annotated directly (13):
- PEX6 (peroxisomal biogenesis factor 6): enables, IDA (part of protein import into peroxisome matrix, receptor recycling; has input PEX5; directly positively regulates membrane protein dislocase activity) PMID:19208625; IDA (has input PEX5) PMID:29884772
- PEX1 (peroxisomal biogenesis factor 1): enables, IDA (part of protein import into peroxisome matrix, receptor recycling; has input PEX5; directly positively regulates membrane protein dislocase activity) PMID:19208625; IDA (has input PEX5) PMID:29884772
- FAAP20 (FA core complex associated protein 20): enables, IDA PMID:22266823
- VCP (valosin containing protein): enables, IDA (part of cytoplasm protein quality control) PMID:29033132; IDA (part of proteasome-mediated ubiquitin-dependent protein catabolic process; has input BIK) PMID:31387940; IDA (has input PARP1; part of negative regulation of protein localization to chromatin) PMID:35013556
- PLAA (phospholipase A2 activating protein): enables, IBA
- ANKRD13D (ankyrin repeat domain 13D): enables, IDA (occurs in intracellular anatomical structure; occurs in plasma membrane) PMID:22298428; IPI with EGFR PMID:22298428; IBA; IEA
- SQSTM1 (sequestosome 1): enables, IDA PMID:22017874; IDA (has input TRIM11) PMID:27498865; IDA PMID:31857589; IDA PMID:34893540; 2 more
- DNAJB2 (DnaJ heat shock protein family (Hsp40) member B2): enables, IDA PMID:28031292
- HGS (hepatocyte growth factor-regulated tyrosine kinase substrate): enables, IEA
- ANKRD13A (ankyrin repeat domain 13A): enables, IDA (occurs in intracellular anatomical structure; occurs in plasma membrane) PMID:22298428; IPI with EGFR PMID:22298428; IBA; IEA
- RIOK3 (RIO kinase 3): enables, IDA PMID:39947182; IDA PMID:39947183; IDA PMID:40022732
- ANKRD13B (ankyrin repeat domain 13B): enables, IDA (occurs in intracellular anatomical structure; occurs in plasma membrane) PMID:22298428; IPI with EGFR PMID:22298428; IBA; IEA
- FAN1 (FANCD2 and FANCI associated nuclease 1): enables, IDA PMID:20603015; IDA PMID:20603016

Further genes annotated to more specific terms (9):
- BARD1 (BRCA1 associated RING domain 1)
- DNAJC2 (DnaJ heat shock protein family (Hsp40) member C2)
- RNF169 (ring finger protein 169)
- JARID2 (jumonji and AT-rich interaction domain containing 2)
- USP15 (ubiquitin specific peptidase 15)
- CCDC38 (coiled-coil domain containing 38)
- BRCA1 (BRCA1 DNA repair associated)
- UIMC1 (ubiquitin interaction motif containing 1)
- TP53BP1 (tumor protein p53 binding protein 1)

GO term: ubiquitin-modified protein reader activity
A molecular adaptor recognizes and binds a target protein containing a ubiquitination modification and brings the target protein into contact with another protein to allow those proteins to function in a coordinated way.
Identifier: GO:0140036
Synonyms: ubiquitin-dependent protein binding
Parent terms: is a ubiquitin-like protein reader activity
Child terms with annotated genes: ubiquitin-modified histone reader activity (9)
